# decreased renal glomerular filtration rate

Organism: Mus musculus (genes given as human orthologs)
Source: Harmonizome dataset MPO Gene-Phenotype Associations
Set type: phenotype
Association: gene-phenotype associations from phenotyping studies of knockout mice
Measurement: association by various assays depending on phenotype

less than the normal volume of water filtered out of the plasma through glomerular capillary walls into the Bowman's capsule per unit time (Mammalian Phenotype Ontology, MP_0005528)

Genes (11):
- CRIM1 (cysteine rich transmembrane BMP regulator 1)
- UMOD (uromodulin)
- KCNJ1 (potassium inwardly rectifying channel subfamily J member 1)
- HNF1A (HNF1 homeobox A)
- REN (renin)
- COL4A3 (collagen type IV alpha 3 chain)
- PTPRO (protein tyrosine phosphatase receptor type O)
- PTGS2 (prostaglandin-endoperoxide synthase 2)
- SGK1 (serum/glucocorticoid regulated kinase 1)
- VEGFA (vascular endothelial growth factor A)
- LGMN (legumain)

Link: http://www.informatics.jax.org/searches/Phat.cgi?id=MP:0005528
